# Pseudo-Torch Syndrome

Organism: Homo sapiens
Source: Harmonizome dataset DisGeNET Gene-Disease Associations
Set type: disease
Association: gene-disease associations curated from genetic association studies
Measurement: genetic association by data aggregation from genome-wide association and other genetic association studies

No OMIM mapping, confirmed by DO. [SN]. (Human Disease Ontology, DOID_0050656)

Genes (7):
ADAR, IFIH1, OCLN, RNASEH2B, SAMHD1, TREX1, USP18

Link: https://www.disgenet.org/browser/0/1/0/C3489725
